# dilated kidney calyx

Organism: Mus musculus
Source: Mouse Genome Informatics, Mammalian Phenotype annotations of single-gene genotypes

an expansion in the lumen volume or area of one or more of the branches of the renal pelvis that surround each renal papilla and collect urine

Genes whose perturbation gives this phenotype (6):
- Ace (angiotensin I converting enzyme): Ace<tm1Keb>/Ace<tm1Keb> PMID:8642790; Ace<tm2Keb>/Ace<tm2Keb> PMID:9153279
- Adamts1 (ADAM metallopeptidase with thrombospondin type 1 motif 1): Adamts1<tm1Hku>/Adamts1<tm1Hku> PMID:10811842; Adamts1<tm1Mapr>/Adamts1<tm1Mapr> PMID:14668204
- Aqp2 (aquaporin 2): Aqp2<cph>/Aqp2<cph> PMID:3184310
- Bmp4 (bone morphogenetic protein 4): Bmp4<tm2Blh>/Bmp4<+> PMID:10749566
- Fgf10 (fibroblast growth factor 10): Fgf10<tm1Ska>/Fgf10<tm1Ska> PMID:11062007
- Scarb2 (scavenger receptor class B, member 2): Scarb2<tm1Psa>/Scarb2<tm1Psa> PMID:12620969

Identifier: MP:0011305
Synonyms: dilated kidney calyces; dilated renal calyces; dilated renal calyx; kidney calyceal dilation; kidney calyx dilation; renal calyceal dilation
Parent terms: is a abnormal kidney calyx morphology
